Disease: leiomyoma
Species: Saccharomyces cerevisiae S288C
Database: Alliance of Genome Resources disease annotations
Description: A cell type benign neoplasm that is a benign tumor of smooth muscle cells.
Identifier: DOID:127
Synonyms: fibroid; fibroids; Fibroid Tumor; Fibroid Tumors; Fibroid Uterus; Fibromyoma
Parent terms: is a cell type benign neoplasm; is a Muscle Tissue Neoplasms
Child terms with annotated genes: uterine fibroid (4); leiomyomatosis (1)
Evidence codes: IEA electronic annotation

Associated genes (6):
- CKB1 (casein kinase 2 regulatory subunit CKB1): marker via orthology, IEA based on CSNK2B (Hsa)
- CKB2 (casein kinase 2 regulatory subunit CKB2): marker via orthology, IEA based on CSNK2B (Hsa)
- GBP2 (single-stranded telomeric DNA-binding/mRNA-binding protein): marker via orthology, IEA based on HNRNPM (Hsa)
- POL30 (proliferating cell nuclear antigen): marker via orthology, IEA based on PCNA (Hsa), Pcna (Rno)
- SAS3 (histone acetyltransferase): implicated via orthology, IEA based on KAT6B (Hsa)
- TEP1 (putative phosphatidylinositol-3,4,5-trisphosphate 3-phosphatase): marker via orthology, IEA based on PTEN (Hsa)

Further genes annotated to more specific terms (5):
AAH1, BET1, FUM1, SFT1, TDA1
